Organism: Pseudomonas aeruginosa PAO1
Source: Gene Ontology annotations
Aspect: molecular function
Evidence codes: IEA electronic annotation

Genes annotated directly: enables, IEA (4):
PA1068, clpX, groEL, htpG

GO term: ATP-dependent protein folding chaperone
Binding to a protein or a protein-containing complex to assist the protein folding process, driven by ATP hydrolysis.
Identifier: GO:0140662
Parent terms: is a protein folding chaperone; is a ATP-dependent activity
